Organism: Mus musculus
Source: Gene Ontology annotations
Aspect: biological process
Evidence codes: IEA electronic annotation; ISO sequence orthology

Genes annotated directly (3):
- Cct6a (chaperonin containing TCP1 subunit 6A): acts upstream of, ISO
- Tcp1 (t-complex protein 1): acts upstream of, ISO
- Wrap53 (WD repeat containing, antisense to Trp53): involved in, IEA; ISO

GO term: positive regulation of establishment of protein localization to telomere
Any process that activates or increases the frequency, rate or extent of establishment of protein localization to telomere.
Identifier: GO:1904851
Synonyms: positive regulation of establishment of protein localisation to telomere; positive regulation of establishment of protein localization to chromosome, telomeric region; up regulation of establishment of protein localisation to telomere; up regulation of establishment of protein localization to chromosome, telomeric region; up regulation of establishment of protein localization to telomere; up-regulation of establishment of protein localisation to telomere
Parent terms: is a regulation of establishment of protein localization to telomere; is a positive regulation of establishment of protein localization
Regulates: positively regulates establishment of protein localization to telomere
